LINC01837
Homo sapiens, Enrichr library lncHUB lncRNA Co-Expression

Set type: genes whose expression correlates most with the named gene across public RNA-seq samples
Resource: https://amp.pharm.mssm.edu/lnchub/

Genes (100):
- ACAD8 (acyl-CoA dehydrogenase family member 8)
- ADAM30 (ADAM metallopeptidase domain 30)
- ADIG (adipogenin)
- AGAP4 (ArfGAP with GTPase domain, ankyrin repeat and PH domain 4)
- AKAP19 (A-kinase anchoring protein 19)
- ANKRD30BL (ankyrin repeat domain 30B like)
- ANKRD61 (ankyrin repeat domain 61)
- BANF2 (BANF family member 2)
- BANK1 (B cell scaffold protein with ankyrin repeats 1)
- BOLL (boule RNA binding protein)
- C1QTNF9B (C1q and TNF related 9B)
- C20orf173 (chromosome 20 open reading frame 173)
- CA5A (carbonic anhydrase 5A)
- CCDC15 (coiled-coil domain containing 15)
- CCDC83 (coiled-coil domain containing 83)
- CCT8L2 (chaperonin containing TCP1 subunit 8 like 2)
- CD160 (CD160 molecule)
- CFAP47 (cilia and flagella associated protein 47)
- CHN2 (chimerin 2)
- CNBD2 (cyclic nucleotide binding domain containing 2)
- CRLS1 (cardiolipin synthase 1)
- CST1 (cystatin SN)
- DACH2 (dachshund family transcription factor 2)
- DNAH14 (dynein axonemal heavy chain 14)
- DSPP (dentin sialophosphoprotein)
- EPPIN (epididymal peptidase inhibitor)
- EPPIN-WFDC6 (EPPIN-WFDC6 readthrough)
- ETDC (embryonic testis differentiation homolog C)
- EXD1 (exonuclease 3'-5' domain containing 1)
- FAM186A (family with sequence similarity 186 member A)
- FAM221A (family with sequence similarity 221 member A)
- FSIP2 (fibrous sheath interacting protein 2)
- FYRD1 (FYRN and FYRC domains INO80 complex interactor 1)
- GARIN3 (golgi associated RAB2 interactor family member 3)
- GCNT7 (glucosaminyl (N-acetyl) transferase family member 7)
- GCSAML (germinal center associated signaling and motility like)
- GJA9 (gap junction protein alpha 9)
- GLRA1 (glycine receptor alpha 1)
- GLRX2 (glutaredoxin 2)
- GSTA4 (glutathione S-transferase alpha 4)
- H3C10 (H3 clustered histone 10)
- HFM1 (helicase for meiosis 1)
- IZUMO1 (izumo sperm-oocyte fusion 1)
- LEKR1 (leucine, glutamate and lysine rich 1)
- LRTM3 (leucine rich repeat transmembrane protein 3)
- MGAT4D (MGAT4 family member D)
- MIPEP (mitochondrial intermediate peptidase)
- MTHFD2L (methylenetetrahydrofolate dehydrogenase (NADP+ dependent) 2 like)
- MUC16 (mucin 16, cell surface associated)
- NFXL1 (nuclear transcription factor, X-box binding like 1)
- OR10D3 (olfactory receptor family 10 subfamily D member 3)
- OR1N2 (olfactory receptor family 1 subfamily N member 2)
- OR52E5 (olfactory receptor family 52 subfamily E member 5)
- OR52E6 (olfactory receptor family 52 subfamily E member 6)
- OR52E8 (olfactory receptor family 52 subfamily E member 8)
- OR8B12 (olfactory receptor family 8 subfamily B member 12)
- OR8B4 (olfactory receptor family 8 subfamily B member 4)
- OR8D2 (olfactory receptor family 8 subfamily D member 2)
- OR8G1 (olfactory receptor family 8 subfamily G member 1)
- PAPOLB (poly(A) polymerase beta)
- PHACTR2 (phosphatase and actin regulator 2)
- PIAS2 (protein inhibitor of activated STAT 2)
- PKHD1L1 (PKHD1 like 1)
- POR (cytochrome p450 oxidoreductase)
- PRAMEF18 (PRAME family member 18)
- PRDM9 (PR/SET domain 9)
- PURB (purine rich element binding protein B)
- RDH10 (retinol dehydrogenase 10)
- RGS8 (regulator of G protein signaling 8)
- RNF157 (ring finger protein 157)
- SAXO1 (stabilizer of axonemal microtubules 1)
- SBK2 (SH3 domain binding kinase family member 2)
- SFT2D2 (SFT2 domain containing 2)
- SGCZ (sarcoglycan zeta)
- SH2D4B (SH2 domain containing 4B)
- SIM2 (SIM bHLH transcription factor 2)
- SLC16A11 (solute carrier family 16 member 11)
- SLC2A12 (solute carrier family 2 member 12)
- SLC36A3 (solute carrier family 36 member 3)
- SLC39A10 (solute carrier family 39 member 10)
- SPATA12 (spermatogenesis associated 12)
- SPATA19 (spermatogenesis associated 19)
- SPRY3 (sprouty RTK signaling antagonist 3)
- SRARP (steroid receptor associated and regulated protein)
- STARD3NL (STARD3 N-terminal like)
- TAS2R13 (taste 2 receptor member 13)
- TAS2R39 (taste 2 receptor member 39)
- TAS2R50 (taste 2 receptor member 50)
- TBPL1 (TATA-box binding protein like 1)
- TEX50 (testis expressed 50)
- TMPRSS12 (transmembrane serine protease 12)
- TSGA10IP (testis specific 10 interacting protein)
- TXNDC8 (thioredoxin domain containing 8)
- UBN2 (ubinuclein 2)
- WFDC8 (WAP four-disulfide core domain 8)
- ZIM3 (zinc finger imprinted 3)
- ZNF451 (zinc finger protein 451)
- ZNF630 (zinc finger protein 630)
- ZNF674 (zinc finger protein 674)
- ZNF878 (zinc finger protein 878)
